Organism: Caenorhabditis elegans
Source: WormEnrichr library GO Molecular Function AutoRIF Predicted zscore
Set type: genes predicted for the term from their co-expression with genes already linked to it

Genes (200):
abts-3, acy-1, aex-3, apa-2, atgp-1, B0198.3, bam-2, bug-1, C02B10.3, C03H5.6, C11E4.6, C29H12.6, C35E7.4, camt-1, ccb-1, cdh-1, cdh-9, cdka-1, cest-19, cfi-1, che-12, che-3, ckr-2, cla-1, clip-1,
cmk-1, cpna-5, ctbp-1, cutl-26, daf-19, daf-3, daf-5, ddr-1, ddr-2, dep-1, dgk-1, dgk-3, DH11.5, dip-2, dmsr-8, dnbp-1, dop-5, dyc-1, dyn-1, dys-1, egl-10, egl-19, egl-2, egl-30, egl-8,
ephx-1, exc-7, F10E7.9, F10G8.8, F25F8.1, F26F12.3, F28E10.1, F32B5.7, F33G12.6, F42C5.9, F47G4.4, F54C8.6, F54E4.3, fln-2, fmi-1, fmil-1, frm-3, frm-8, gbb-1, gfrl-1, glc-3, gogo-1, gpa-7, gpb-1, gpcp-1,
H10E21.5, H11E01.3, hda-4, hif-1, hlb-1, hlh-30, ida-1, ilcr-1, inx-1, jac-1, jip-1, jmjd-3.1, jnk-1, jph-1, K05F1.6, K09F5.6, kin-2, kin-29, klc-2, lad-2, ldb-1, lev-10, lgc-39, lin-14, lin-17,
lin-59, lrch-1, M02E1.1, madd-2, madd-4, magi-1, mapk-15, marc-5, max-1, mfsd-6, mig-39, miz-1, mpz-1, ncam-1, nep-21, nhr-1, nlr-1, nrx-1, olrn-1, pde-1, pitp-1, plc-1, plx-2, ptl-1, ptp-1,
ptp-3, qui-1, rbf-1, rgs-6, rhgf-1, rig-1, rig-3, rimb-1, rpm-1, rpy-1, rrc-1, sad-1, sem-4, shn-1, sipa-1, slo-1, sma-9, spc-1, spv-1, sup-37, syd-1, syg-1, syg-2, T13H5.1, T28D6.4,
tag-278, tax-6, toe-4, tom-1, tpa-1, trk-1, trp-2, ttx-1, tub-2, twk-2, ubc-17, unc-1, unc-10, unc-103, unc-104, unc-13, unc-14, unc-16, unc-18, unc-2, unc-33, unc-36, unc-41, unc-43, unc-44,
unc-51, unc-53, unc-7, unc-70, unc-73, unc-79, unc-80, unc-9, vab-3, W03G11.4, W05H12.1, W06H8.6, wdfy-3, Y39G10AR.11, Y43F8C.3, Y54G2A.26, Y64G10A.7, Y73F8A.5, Y97E10AR.1, zag-1, zfh-2, zfp-1, ZK265.7, ZK287.1, zoo-1

Set: Rho GTPase binding (GO:0017048)
